Organism: Homo sapiens
Source: Harmonizome dataset HMDB Metabolites of Enzymes
Set type: metabolite
Association: protein-metabolite associations by manual literature curation
Measurement: association by literature curation

Genes (34):
- APOA1 (apolipoprotein A1)
- APOA4 (apolipoprotein A4)
- APOA5 (apolipoprotein A5)
- APOB (apolipoprotein B)
- APOC3 (apolipoprotein C3)
- APOE (apolipoprotein E)
- CD36 (CD36 molecule (CD36 blood group))
- CEL (carboxyl ester lipase)
- CES1 (carboxylesterase 1)
- CETP (cholesteryl ester transfer protein)
- CPT1A (carnitine palmitoyltransferase 1A)
- CPT1B (carnitine palmitoyltransferase 1B)
- CPT2 (carnitine palmitoyltransferase 2)
- DGAT1 (diacylglycerol O-acyltransferase 1)
- DGAT2 (diacylglycerol O-acyltransferase 2)
- LIPA (lipase A, lysosomal acid type)
- LIPC (lipase C, hepatic type)
- LIPE (lipase E, hormone sensitive type)
- LIPF (lipase F, gastric type)
- LIPG (lipase G, endothelial type)
- LPL (lipoprotein lipase)
- MGLL (monoglyceride lipase)
- MOGAT1 (monoacylglycerol O-acyltransferase 1)
- MOGAT2 (monoacylglycerol O-acyltransferase 2)
- MOGAT3 (monoacylglycerol O-acyltransferase 3)
- MTTP (microsomal triglyceride transfer protein)
- P4HB (prolyl 4-hydroxylase subunit beta)
- PLB1 (phospholipase B1)
- PNLIP (pancreatic lipase)
- PNLIPRP1 (pancreatic lipase related protein 1)
- PNLIPRP2 (pancreatic lipase related protein 2 (gene/pseudogene))
- PNPLA3 (patatin like domain 3, 1-acylglycerol-3-phosphate O-acyltransferase)
- PNPLA4 (patatin like domain 4, phospholipase and triacylglycerol lipase)
- SLC27A1 (solute carrier family 27 member 1)

Set: TG(18:1(11Z)/22:4(7Z,10Z,13Z,16Z)/22:1(13Z))
Link: http://www.hmdb.ca/metabolites/HMDB49517
